microRNA set: positive regulation of extrinsic apoptotic signaling pathway
Species: Mus musculus
Database: miEAA, miRPathDB GO Biological process mature

microRNAs (1):
mmu-miR-1a-3p
